Organism: Aspergillus nidulans FGSC A4
Source: Gene Ontology annotations
Aspect: molecular function
Evidence codes: IBA biological aspect of ancestor; IEA electronic annotation

Genes annotated directly (2):
- ANIA_00067 (ribonucleotide-diphosphate reductase subunit RNR2): enables, IEA
- ANIA_04380 (ribonucleotide-diphosphate reductase subunit rnsA): enables, IBA; IEA

GO term: ribonucleoside-diphosphate reductase activity, thioredoxin disulfide as acceptor
Catalysis of the reaction: 2'-deoxyribonucleoside diphosphate + thioredoxin disulfide + H2O = ribonucleoside diphosphate + thioredoxin. Thioredoxin disulfide is the oxidized form of thioredoxin.
Identifier: GO:0004748
Parent terms: is a ribonucleoside-diphosphate reductase activity
